ASCL1 (achaete-scute family bHLH transcription factor 1)
Homo sapiens, ChEA3 tissue library, colon

Content: genes co-expressed with the factor in samples of this tissue

Co-expressed genes (300):
SCGB1A1, GRP, DLK1, CER1, CLDN6, KRTAP1-3, OLIG3, SRY, SOX21, AKAIN1, OR12D2, KCNF1, CIMIP1, NR0B1, SLC35D3, CAPSL, SHH, EFNB3, TAC1, CFAP90, KIF1A, VWA5B2, MAGEL2, SOX2, RSPH4A,
ST8SIA3, COL2A1, C6orf118, FOXJ1, DNALI1, CFC1, FZD10, IGFBP5, SLC26A9, CFAP126, CFC1B, INSM1, CFAP95, IGFBP2, CDK5R2, STX1A, GPR37, MEX3A, SOX1, CRY1, PCDHA7, TAC3, RP11-359E7.3, PCDHB5, PLEKHG4B,
TEKT2, SALL4, TPPP3, ADGRA1, IRX5, ZIC3, PCDHB2, RTL5, INHA, KCNA1, RAX, MSI1, CIMAP3, TTC9, TMEM200C, SEZ6L, GRIK3, SYT4, SALL2, LHX9, MAPK8IP1, DCAF12L1, SLIT1, SBK1, BCL9,
LRRC4, AMIGO2, NNAT, CCDC8, TUSC3, BX842568.2, CALCA, FLRT3, NMRK2, MAGED4B, XKR7, PLAGL2, MAGED2, RCOR2, CLSTN3, LRRN1, BCAM, PIANP, SNRPN, TDRP, MARCHF11, BEX1, PRKCG, PNMA8A, LRRC10B,
IGFBPL1, CACNG4, PLD3, CELSR1, TBX22, RP11-344E13.1, SV2A, CCDC160, ARNT2, FBLL1, IRX3, ENO2, RP11-671M22.4, KLHL41, INPP5F, PCDHA11, CFAP276, PRR36, RP11-191H23.1, UBD, MAGED1, ZIC4, SCG3, AC104131.1, ZIC1,
GRIA2, TOX3, NEUROG3, DLL3, ZNF48, VANGL2, LAMB3, NACAD, LGALS7, SNAP25, APLP1, PATZ1, SOX4, TMEM151B, ARID3B, ARSFP1, PAX3, SALL3, TMEM9, KIF3C, CD276, ZNF853, CELF3, PCDHA12, RIMBP2,
SPRR2F, FNDC4, CCDC184, INA, KIF5C, SYP, SPRING1, TCEAL5, CENPVL1, RP11-141O19.1, ST8SIA2, SSC4D, PCBP4, CNIH2, FREM2, COL4A6, PLPPR3, SPAG6, LIN28B, BSN, SMO, NKAIN4, ATXN7L3B, TUBA1A, IRX1,
PHC1, TAGLN3, KCNK16, BMF, DMRTC1B, TMCC2, TUBB2B, MAGED4, CADM4, IGF2BP1, CELSR2, CRABP1, PKD2L1, SRRM4, DTX3, TDG, CRMP1, SLC7A3, C2CD4C, SLC17A6, NR0B2, NDN, MARCHF9, BTBD17, MLLT11,
RAB6B, TMEM190, AKIRIN1, FOXP4, PHLDA1, MAP6, SCG2, TMEM178A, CLXN, CASTOR3P, EFS, FAM181A, IGDCC3, SMTNL2, NAB2, SALL1, TTR, ASPNAT, OBSL1, ELAVL3, FGFBP3, RAB39B, PTPRN, DRD2, CCDC140,
ANKRD65, PAX7, RP11-408P14.1, KCNN1, KCNH8, NOTCH3, PHF21B, TNFRSF19, RNF187, RPRM, GDAP1L1, GPC2, EPHX3, ROBO1, SST, CFAP46, NSG2, TTYH1, SPSB4, ERP29, TACSTD2, AL049829.1, PTF1A, PCDHA14, ACTL6B,
UNCX, MEIS3, PTMS, VAV2, FAM131B, TRAPPC13P1, MARCKSL1, DPYSL4, DCX, SCRT1, CERS1, CACNG7, FKBP10, KCNH6, FNDC5, TMSB15A, SYT11, SOX3, CYB5R1, SLC32A1, SCRT2, ZMYM3, MEIS3P2, DPYSL5, C14orf132,
NKAIN1, GNG3, CUL7, PPL, PRSS44P, RND2, FOXA2, NEUROD4, TSPYL4, SEMA5B, AFP, DBNDD1, TP53BP2, CTNND2, TMEM196, HES5, GPR173, GDF3, MAGEE1, NHLH1, SCAMP5, MEGF10, RP11-216N14.5, RHBDL3, DMRT3
